Organism: Mus musculus
Source: TransmiR v3, ChIP-seq

Level 2: binding at a promoter supported by high-throughput data (1):
mmu-mir-148b

Transcription factor: Rbbp7 (retinoblastoma binding protein 7, chromatin remodeling factor)
